# Pulmonary neuroendocrine cell, Lung, Small Cell Lung Cancer

Organism: Mus musculus
Source: CellMarker 2.0
Tissue: Lung
Condition: Small Cell Lung Cancer

Marker genes (1):
- Calca (calcitonin/calcitonin-related polypeptide, alpha): experiment (PMID 33531375)

Papers: Fragmentation of Small-Cell Lung Cancer Regulatory States in Heterotypic Microenvironments. Cancer research 2021 (PMID 33531375)
